# Superior colliculus, sensory related

Organism: Mus musculus (genes given as human orthologs)
Source: Harmonizome dataset Allen Brain Atlas Adult Mouse Brain Tissue Gene Expression Profiles
Set type: tissue
Association: gene-tissue associations by differential expression of gene across tissues
Measurement: gene expression by in situ hybridization

High expression (459):
SAMD11 ALOXE3 OR6S1 YES1 CPLX3 FSIP1 NDUFA1 TMEM221 RCN3 PPY ZNF800 ZNF467 WASF3 TKTL2 OPLAH CTNNB1 CASP2 STX3 PIGC UBQLN2 KBTBD4 DOCK11 TIPE1 ZNF804B DDO
ATP7B P2RX2 OR6N1 LRIT1 ZFP41 RNF144A LOC102723903 GABRR2 ADAMTS9 SLC39A4 ZNF616 KDM4D C2CD4C CD3G NEK8 ELP4 SPECC1L SMC4 HNRNPU GALNT14 ELMOD2 DYDC1 CIB1 PDE3A ZFPM2
GPAM MINPP1 OR13J1 CXXC4 SLC66A1 SOX14 BCLAF3 PCED1B IRGC ITGAD SEPTIN1 SIRT1 CFLAR MAB21L4 ID3 ITGA8 RAB33A CLEC4G CHCHD4 ATOH8 SIN3A MYO1H CCDC178 CYP4A11 INTS12
EGFLAM TBX22 OR1L6 STMND1 OTUB2 SLC12A5 HS1BP3 CHLSN EYA1 SERPINA11 TLCD2 AXIN2 C17orf75 RSPH14 HOATZ HOXD4 BRIX1 OR3A3 CSTPP1 KRT71 LOXL2 IGFALS CA5B NUDT16L1 POFUT1
CASP8 DESI2 KRTCAP3 KRT6B SMARCA4 LAMC2 TMEM39A ABO SLC61A1 KRT36 CLPP ADAP2 LIMS2 TRPM7 NPNT ACER3 RAD23B IGSF3 TRIM10 WDR27 OR9A2 RHBDL3 ZC4H2 GABRR1 SPO11
CCR8 ZNF558 ADAM28 KLHL28 FAT4 ZNF566 EDEM2 ADPGK CLEC12B ZNF385A OR5J2 NUBP2 LYPD6 ANGPT4 NHERF4 ZNF354B SP1 PTX4 KCNN4 SLC27A3 ALX4 MAP2K2 TEX11 TYRP1 SLFN5
CIDEA FBXL7 FSIP2 CDHR1 CDCA3 POLR3B SSPN MARCHF4 ERICH6B AQP2 GPR179 H2AC15 RDM1 KHDRBS2 CCDC71L ZCCHC24 EQTN MMP14 PTPN13 LAS1L MSS51 NAA50 RPL27 INPP5D OR4N5
C7 SWSAP1 FOXF2 DPY19L2 DEPDC1 DENND4C RAG2 C14orf119 MYF5 GC HEMK1 SACK1G CDC25B NFKB2 PRKAG3 PAM CCL25 C19orf18 POLR2A ZC3H7B RHOC CHRNA9 KRTAP15-1 GUCY2D MYOC
ARHGAP29 SERPINB12 CNNM1 KCTD14 SRD5A1 MRC1 SLC7A11 LSR YIPF7 CIITA KPNA6 SERPIND1 PGC WDR73 TNFRSF11A MZT1 GRK4 ZNF565 C4orf36 DDIT3 C9orf85 SMC1A MEGF6 ITGA7 TERB2
FCGBP FANCI HAPSTR1 VSIG4 DOCK7 TNFSF18 HTRA2 LINGO2 ATP5MC1 NUDT22 CXorf66 TCHHL1 TIPRL RHOBTB2 NEU3 ADCY8 VSIG1 MAPK8IP3 RS1 NR2C2 AGMO MAGEB18 OR52D1 GRXCR1 IGSF8
PIK3CB CHRNA3 BCAR3 FERMT2 CYTL1 IK PARM1 CDK2 MAF1 GPR141 MMP2 SRSF11 FAM229B UGT2B7 PCDHA7 NUDT19 DCPS PRG2 KIRREL1 FANCC XRCC2 GPR33 ACOT9 PLA2G4B MRGPRX4
LRRK1 NYX TM9SF1 ARHGAP10 C5AR2 ASF1A MNMIP1 SOX18 SSC4D GPR161 KCNG2 DPP3 PRSS27 LOC101928761 CCDC38 RORB SERPINF2 SHLD1 TREM1 HP MARCHF9 SMAD6 NAP1L3 ZNF780B KREMEN1
FYB1 DNM2 ANXA1 ZNF91 IGDCC3 UBA1 ATXN3 MIER3 COP1 EDN1 KMT2E LCTL NCF2 FLVCR1 NFE2L1 MAMDC2 TMTC3 TCEAL7 RBP3 PLEK DCST1 SPTBN4 HLA-A C14orf93 ANO1
PATL2 SYCP2 CPEB2 KLF15 MSR1 PM20D2 TMEM81 FREM2 MYOD1 LPXN IGFBP1 MAFF PITX1 FCGRT RIN3 OTX2 KLB CDNF KRT31 CATSPERD PRSS58 FCRL1 MND1 PHLDB2 LCN9
RUMY1 GALNTL6 JPH2 CDH7 RBPMS PADI2 ZNF799 GTF3A CCDC97 ERG POLR2H MYOCD OR1D2 UACA GLMN ID1 C1orf198 CLCN7 CYP4F12 OXGR1 SLC10A5 GDPGP1 RAMP1 SLC11A1 NXN
SH3BP2 NPL CXCL14 DCLK1 BPIFB6 TRIM31 BHLHE40 HNF4G LYZ SOX6 PKHD1 AGTRAP SPOPL CYTH4 MGRN1 PRCP CCR2 MRGPRX1 C11orf68 EPPIN PIM3 KLF6 HVCN1 RFX7 GDF15
SCARF1 MS4A3 CSRNP3 ASIC4 TES SLC35D1 PRND APH1B PREX2 POLQ LOC102723899 AP5B1 COL8A1 FPGT CBFA2T3 JRKL UBL4B LACC1 KIAA0232 MTRF1L RSAD2 MTM1 NMU CRYGD YOD1
BMP5 KCND3 TPPP PLA2G2E PADI1 SLC38A5 MYBPHL SLC39A8 SORCS1 MBD4 NSL1 TPH1 EBI3 TLN2 COL25A1 FABP6 MEI4 LIMS1 FANCB TNFRSF14 ZNF462 OR1S1 MEIS3 SOX15 MLYCD
PISD ARNT VAMP3 ADGRF4 ALAS2 OPRD1 CEP57 RPP25 ANKRD61

Low expression (732):
CYTIP, CAMSAP1, OS9, MVD, WNT4, CD8B, ZNF654, IL1A, DNAJC16, TMA16, MRPS12, COL4A4, APOM, CWC25, ACADS, CIAO2A, USP48, LAD1, DSC2, COL4A2, CCDC137, TIMM17A, AURKB, CGRRF1, FRZB,
PRKCZ, EPS15L1, WNT3, GRIN3B, METTL6, GOLGA4, C3orf38, L2HGDH, WNT7A, ZBTB48, AGPAT3, CLOCK, CHST9, OMA1, ASCC2, NHLRC3, FOXI1, SLC13A1, PTPRT, NBR1, ABCD4, FOXD3, C1QTNF6, SYTL3, POC5,
FGF20, COPB2, RDH12, SERPINB13, APH1A, NUP43, XRCC6, COMTD1, LDLRAP1, GINS4, DUT, PHOX2B, FOXB1, IFT52, MGAT4A, MARVELD2, DNAJA4, DMBX1, CDH16, PAICS, IPO13, PELI3, NFE2L2, B3GNT8, LCMT1,
RABL2A, BACE2, FAM162A, ZFAND5, CD3E, CLPTM1L, OSGIN1, NAA16, LAT, SEMA5B, TP53INP1, GNAZ, SNRNP27, PLET1, PDSS2, HLCS, CRHR2, GNPNAT1, HHATL, DHCR7, MRPL46, KGD4, SPRYD4, CDA, WDHD1,
POPDC3, SLC4A8, RPS13, CLDN8, GALNT11, SYT6, OXT, AKTIP, PHOSPHO2, C19orf47, THOP1, BFAR, PLBD1, VPS72, LINS1, NEGR1, CCRL2, TRIM25, GBX2, PABPC4, TSPAN4, NCSTN, CORIN, VKORC1L1, CFAP68,
SNX8, ELF2, AQP9, PEX14, ASCC3, FBXO8, MSLN, BUB1B, USP16, ACTN4, THRA, SAMD4B, OLFML2B, NMB, SMG5, GDAP2, CCDC181, WIF1, MAPRE1, TFF3, RPS6KB1, RUNX1, SLC5A2, MARCO, ALK,
CRB1, LARP1, SYT4, TRMT5, ERCC4, DNAH10, ELK1, TFAP2A, DYNLT4, GHRHR, YAP1, MYO1G, PSMA8, RCSD1, APOL6, CDC34, ATG4A, VIL1, FOXM1, CNR2, C1orf116, LHX4, YEATS2, CCDC146, TM7SF3,
POLR3C, NUDT1, STEAP4, BAG2, E4F1, IRF6, ERICH6, VPS54, WNT11, F2, MRPS28, AAMDC, GPR65, PDZK1IP1, GASK1A, DDX19B, EMC6, NLE1, JKAMP, GPR84, LMX1B, PCDH17, AKAP8, EFCAB7, E2F4,
PRELID3B, ACOXL, MCEE, TTC12, MLF1, ZNF691, LTO1, KTI12, MCRS1, BNIP1, NFKBIE, CFAP77, RWDD2B, DNAJB4, CEP68, HEXD, NELFE, TBXAS1, FASTKD4, GLB1L2, ISLR2, PAX8, SLC35A4, DBH, PFDN1,
ABRACL, DNASE1, GTF2H2, RBBP6, ODF2L, HEPACAM, SOX11, SFRP2, CDC25A, CCND2, PTPRM, PCNA, RYR3, GLS, WBP4, ABRAXAS2, HIP1, LIG1, TECTA, DCAF10, UPP2, HCRT, CARD11, INTS3, MFNG,
TRMT6, TASP1, UBIAD1, TDRD6, UBXN11, PLIN1, KRT23, GHRL, SBNO1, AURKC, GNPDA1, CLIC5, ADAMTS1, XDH, STBD1, SLC36A4, NDUFAF1, FBXL4, PIAS4, TRHR, LCK, VASH2, ZC3H8, TSHR, CASK,
YBEY, LIPT1, HARS1, C14orf180, NAPEPLD, CNOT1, RNF128, GSDMA, P2RX3, FGF21, TMEM39B, SLC45A3, TEX10, LAPTM5, ENO4, ATP6V0A1, LRRIQ4, CHCHD5, CDCA7, ARSI, NGFR, TMEM205, REEP4, ZBTB39, SLC41A3,
CASP6, BID, AP1M2, ELOC, ZKSCAN8, FSCN2, ARL5B, ZNF488, HACD1, SLC34A2, MPEG1, EZH2, SLAMF7, TUBGCP4, BAMBI, TFPI2, MRPL52, CMTM7, SLC26A8, DHRS7, GCNT1, ARHGAP5, ZNF362, CDC42BPG, EFNA3,
SAA1, FAM149B1, FRRS1, CLTB, HOXC11, CNIH2, SEMA4D, ITGA3, CDH3, HINFP, SEMA4A, EIF4A3, PDGFA, ITGB1BP1, FAM178B, SMIM20, SF3A1, MOB3A, NUDT21, CAMK1D, TMEM87A, TRIM6, FIMP1, SLC39A9, MEF2B,
CREM, BBOX1, TRIM24, TIMM50, VSX2, POLD2, BARD1, CALN1, RNF138, ARMH3, KLHL25, GBA1, NPAT, SHROOM1, COX15, SIGLEC1, VSIG2, CDC42EP1, CREB1, RALA, GBP3, ADAM7, ADAMTS19, AGA, RAMP3,
WDSUB1, ARF3, G3BP1, FGD3, SLC2A10, XIRP1, EARS2, WNT3A, STK17B, SLC16A6, PDCD11, CHEK1, NEK2, ERICH1, REXO2, CRLS1, SPINDOC, NPHP4, ALOX5AP, PSTPIP2, ZSCAN21, ATM, ZBED5, ANKRD16, MAGEH1,
DAP, IL17RB, ABHD5, MICAL2, HAUS8, HMG20B, CD274, PAOX, RPP14, ZHX3, CHML, IL18BP, TXNRD3, CDRT4, SCAND1, AANAT, CHAD, GPHN, KRTAP13-2, CDKN2D, CRTC2, MMP19, KITLG, N4BP2L1, LMAN2L,
JAML, RNASEH2C, AGFG2, C1QBP, PLA2G2C, WNT7B, ATP5PF, SMIM8, DPYSL4, AR, MAPK14, NSD1, TXN, RCCD1, STN1, TSHB, EI24, ODAPH, MTAP, SLC12A8, BCL7B, TYR, TFPT, RMND1, DTYMK,
TRPV6, TGFBRAP1, MAP2K3, KCTD5, PRC1, OSTC, PRKCSH, FBLN7, TTLL3, PTGER2, TFF1, SLC31A1, EGF, THOC3, ESYT1, NOP10, DENND10, UBL4A, PNPO, ADCY6, CMC1, SH3TC2, HDC, LGALS8, CPSF3,
HSD17B13, GNAT1, C2CD2, ISG20L2, USO1, PGLYRP2, NAB1, CDHR3, JMJD8, FZD4, IKZF3, GCC2, FIGN, SIRT5, TRAPPC2L, R3HDML, ZNF226, UBE2G2, GPR35, EVA1C, HPGDS, IL17F, TBC1D14, EFNA4, CANT1,
DYRK1A, MBD3L1, PFKFB2, AP3S1, CISD2, PPP1R7, RNF224, CCNA2, SCARA5, NVL, GLIS2, TMEM186, RNF139, ADCK1, USP25, MYO5B, SRPX, LMO2, ATIC, SETD5, KLHL24, FFAR2, NUF2, TIPIN, ZFAND2B,
GDPD3, OTP, GMPS, DCAF17, MTHFD1L, ZNF773, GPATCH1, ETV3, RCOR1, NRTN, NDFIP2, XXYLT1, ARMH4, MAPKAP1, NUDT15, TCEA3, SLC17A8, ODAD3, MMP3, ENTR1, RETREG1, KIN, RXRB, PTH2R, NIPSNAP3A,
SH3GL3, PRXL2C, TCF21, TAS1R2, SMPDL3A, G6PC1, BST1, BRAT1, ETAA1, ZNF410, COPS8, ZDHHC13, PIPOX, PCTP, RAF1, WNT10B, LIAS, ENOX2, DEDD, ZNF830, DSG2, TRMT10C, SZT2, CTNNBIP1, GPAA1,
KPNA3, ARHGDIA, ZNF750, HES1, RTN2, PAFAH2, ANKRD49, MTF2, TMED4, BAHCC1, GSS, ATP10B, SPRTN, TMEM218, GGT1, SLCO1A2, APPBP2, LSM2, POMGNT2, ST6GALNAC4, VAV2, ADRM1, UBE2A, TUBB4A, NAA10,
IL2RG, PCOLCE2, AP1M1, DND1, NOL11, CRH, MLANA, NDUFS6, GTF2H4, PDCL, PPM1D, CS, FAM199X, ZFAND2A, CRK, ARHGDIG, RIOX2, PLEKHA1, USH1C, SENP8, TMEM147, KHK, HTR1B, ZNF423, TATDN1,
DCAF5, GOT1L1, EGR4, TLR2, NUCB2, ZNRF2, KISS1R, RAD54L, FETUB, FTSJ3, PEAK1, PEX2, IKBKG, SCRIB, KDM2B, CCL19, AQP11, BCKDK, YIPF6, PRR15L, MRPL12, TMEM72, TBC1D4, ELMOD3, ZZZ3,
CST5, DDAH2, TMLHE, C15orf40, ESR1, TTLL12, BLM, SWI5, GNRH1, GCC1, VIPR2, RPS12, ALLC, ABRA, EIF2B4, FGF3, TSPAN10, ENTPD6, DPH7, NOL3, DEPP1, MAB21L3, GSR, ENSA, SPINK5,
HAX1, SLC9A4, PPOX, ZNF202, SLC16A14, CPLX4, KIF26B, UGT1A3, ALG6, ATG2A, CARM1, GPR45, VAT1, RADIL, ABHD16A, UCN3, SPRR1A, TEKT3, PRMT9, ASXL3, ABHD3, GRIN2C, EVI2B, SMYD4, FAHD1,
SH3BP5, GJB5, TCTA, DPM3, ILKAP, BLOC1S1, PRMT3, DSG1, SEL1L, RMDN2, ZC3H14, PAX9, CLDN1, CLDN12, LRTM1, ZZEF1, TRIM27, WEE2, HSF2BP, FKBP8, HAUS3, UPK1A, PLCH1, TRIR, SUV39H2,
PPP1R3G, TMEM125, TBX15, PLG, ADM, MRPL32, CLEC1B
